Phenotype: impaired sperm-egg recognition
Species: Mus musculus
Database: Mouse Genome Informatics, Mammalian Phenotype annotations of single-gene genotypes
Description: reduced ability or inability to establish the initial contact between the sperm plasma membrane and the outer layer of the egg during fertilization
Identifier: MP:0030977
Parent terms: is a impaired fertilization
Child terms with annotated genes: impaired binding of sperm to zona pellucida (35)

Genes whose perturbation gives this phenotype (1):
- Prss55 (serine protease 55): Prss55<tm1Zgwg>/Prss55<tm1Zgwg> PMID:30032357

Further genes annotated to more specific terms (34):
- 4930590J08Rik (RIKEN cDNA 4930590J08 gene)
- Ace (angiotensin I converting enzyme)
- Acrbp (proacrosin binding protein)
- Adam1a (a disintegrin and metallopeptidase domain 1a)
- Adam2 (a disintegrin and metallopeptidase domain 2)
- Adam3 (ADAM metallopeptidase domain 3)
- Armc12 (armadillo repeat containing 12)
- Arsa (arylsulfatase A)
- Calr3 (calreticulin 3)
- Cbfa2t2 (CBFA2/RUNX1 translocation partner 2)
- Clgn (calmegin)
- Cst3 (cystatin C)
- Cst8 (cystatin 8 (cystatin-related epididymal spermatogenic))
- Garin3 (golgi associated RAB2 interactor 3)
- Gba2 (glucosidase beta 2)
- Lcn9 (lipocalin 9)
- Ly6k (lymphocyte antigen 6 family member K)
- Lypd4 (Ly6/Plaur domain containing 4)
- Mfge8 (milk fat globule EGF and factor V/VIII domain containing)
- Nectin2 (nectin cell adhesion molecule 2)
- Nicol1 (NELL2 interacting cell ontogeny regulator 1)
- Npc1 (NPC intracellular cholesterol transporter 1)
- Ovch2 (ovochymase 2)
- Pcsk4 (proprotein convertase subtilisin/kexin type 4)
- Pgap1 (post-GPI attachment to proteins 1)
- Pla2g3 (phospholipase A2, group III)
- Pmis2 (PMIS2 transmembrane protein)
- Prss21 (serine protease 21)
- Prss37 (serine protease 37)
- Ros1 (Ros1 proto-oncogene, receptor tyrosine kinase)
- Tex101 (testis expressed gene 101)
- Tmprss12 (transmembrane (C-terminal) protease, serine 12)
- Ttc6 (tetratricopeptide repeat domain 6)
- Zan (zonadhesin)
